# fragmented nucleus

Organism: Schizosaccharomyces pombe
Source: PomBase single-locus phenotype annotations

A cell phenotype in which the nucleus is broken into multiple small fragments that are smaller than a normal nucleus.

Genes whose perturbation gives this phenotype (5):
- top3 (DNA topoisomerase III): top3delta (deletion, microscopy) PMID:10497270
- pch1 (P-TEFB-associated cyclin T Pch1): pch1delta (deletion, microscopy) PMID:9115279
- ddb1 (protein Ddb1): ddb1delta (deletion, microscopy) PMID:12181326
- trz2 (3'-tRNA-processing endonuclease Trz2): trz2+ (wild_type, Overexpression, microscopy) PMID:30393157; trz2-D476A (amino_acid_mutation, Overexpression, microscopy) PMID:30393157; trz2-H474A (amino_acid_mutation, Overexpression, microscopy) PMID:30393157; 2 more
- dpb2 (DNA polymerase epsilon catalytic subunit B Dpb2): dpb2+ (wild_type, Knockdown, microscopy) PMID:12925774

Further genes annotated to more specific terms (31):
atg6, atg7, cdc6, crm1, dbs2, edc1, fkh2, hsk1, hst4, meu14, nem1, nem2, nse1, nse2, nse3, pds5, pim1, plb1, ppr10, ppr3, ppr4, ppr6, prp16, rad3, rad4,
rbm10, rst2, sbp1, skb15, smc5, spg1

Identifier: FYPO:0006661
Parent terms: is a abnormal nuclear morphology
Child terms with annotated genes: fragmented nucleus during vegetative growth (26); fragmented nucleus during meiotic cell cycle (1); fragmented nucleus during G0 (4)
